microRNA: cfa-miR-95
Species: Canis lupus familiaris
Database: miRDB v6.0
Method: targets predicted by MirTarget, scored from 50 to 100; a score above 80 is most likely real

Predicted targets, score 80 to 90 (3):
CAPN5, GCLC, SETD1B

Transcript models since retired from RefSeq, score 80 or more (3):
- XM_005633463
- XM_014106256
- XM_014120860
